microRNA set: glutathione dehydrogenase (ascorbate) activity (GO:0045174)
Species: Homo sapiens
Database: miEAA, GO Annotations indirect mature

microRNAs (55):
hsa-miR-1-3p hsa-miR-1184 hsa-miR-1205 hsa-miR-1245b-5p hsa-miR-1275 hsa-miR-152-5p hsa-miR-17-3p hsa-miR-182-3p hsa-miR-193b-5p hsa-miR-197-3p hsa-miR-1972 hsa-miR-203a-3p hsa-miR-218-2-3p hsa-miR-2355-5p hsa-miR-24-3p hsa-miR-30a-3p hsa-miR-30d-3p hsa-miR-30e-3p hsa-miR-3142 hsa-miR-3158-5p hsa-miR-3667-3p hsa-miR-3679-3p hsa-miR-3925-3p hsa-miR-4260 hsa-miR-4284
hsa-miR-4291 hsa-miR-4310 hsa-miR-4446-5p hsa-miR-450a-2-3p hsa-miR-4665-5p hsa-miR-4712-3p hsa-miR-4717-5p hsa-miR-4777-3p hsa-miR-4999-5p hsa-miR-532-5p hsa-miR-544a hsa-miR-5572 hsa-miR-578 hsa-miR-597-3p hsa-miR-627-3p hsa-miR-6503-3p hsa-miR-6511b-5p hsa-miR-6734-3p hsa-miR-6751-5p hsa-miR-6752-5p hsa-miR-6803-5p hsa-miR-6811-5p hsa-miR-6835-5p hsa-miR-6842-5p hsa-miR-6847-3p
hsa-miR-7109-5p hsa-miR-7110-5p hsa-miR-7157-5p hsa-miR-766-3p hsa-miR-8057
